# monocarboxylic acid catabolic process (GO:0072329)

Organism: Caenorhabditis elegans
Source: WormEnrichr library GO Biological Process AutoRIF Predicted zscore
Set type: genes predicted for the term from their co-expression with genes already linked to it

Genes (199):
Y32H12A.8 marc-6 lag-1 sec-5 F28C1.3 nfyb-1 ric-7 fnip-2 egl-27 lst-6 usp28 npp-6 vab-1 vps-16 T11G6.5 tra-2 mbk-2 pole-1 let-363 gop-1 aka-1 ptc-1 T05H10.1 C36B1.9 vps-18
epg-5 pek-1 age-1 ints-2 ubr-5 C06A5.3 daf-1 C09D4.4 prp-8 zyg-11 sdc-3 ssl-1 glp-1 sur-2 rrf-3 nyn-2 lat-1 rde-1 cec-10 K06B9.4 M02E1.1 atf-7 rict-1 F55A12.5 tftc-1
ten-1 F09E5.10 daf-15 met-2 sel-2 vps-11 dip-2 rbr-2 C32D5.10 npp-12 F39C12.1 let-23 usip-1 rtel-1 dnj-8 F46F11.1 maco-1 daf-2 ZK524.4 gon-4 npp-14 zfp-1 rin-1 ztf-17 gex-3
C18H2.2 R05D3.12 rabx-5 cash-1 mrck-1 clk-2 nhr-20 kin-4 nhl-2 usp-46 mtk-1 algn-9 ZK688.5 him-1 fhip-1 unc-26 F16A11.1 trpp-9 snx-27 psme-4 scpr-1 sup-17 ubr-1 rme-6 F56C9.10
ttc-17 dgk-4 depd-5 sax-2 vps-54 ztf-18 ztf-8 mtm-1 wdfy-3 let-765 cip-2A sin-3 ubr-4 rbc-1 ints-1 F47D12.9 gls-1 kin-18 sax-7 baz-2 nmy-2 fbxl-3 hecd-1 bltp-2 crml-1
tex-2 rbc-2 ehbp-1 snx-13 atl-1 gei-8 T10D4.6 tat-5 wnk-1 rme-8 lin-59 ppk-3 F23H11.2 mask-1 mtm-5 tbc-9 pezo-1 mig-38 suco-1 dcap-2 plx-1 ced-7 tol-1 unc-40 pdtf-1
F54B3.1 dcaf-1 athp-2 B0511.12 T14B4.1 plst-1 pqn-87 ikke-1 viln-1 F26G1.1 wdr-20 trcs-2 xpo-3 nhr-66 mtm-3 cbp-1 trpp-8 vav-1 ulp-4 nfi-1 rig-4 vps-8 T16G12.6 sqv-5 gldi-3
apc-17 F45F2.10 phka-1 eat-3 dhc-1 pld-1 pdzd-8 hgap-2 T24B8.7 inx-7 let-711 trr-1 ilcr-2 dis-3 vps-13D zer-1 grk-1 brf-1 cmtr-1 ced-5 num-1 csk-1 lrp-2 nhr-4
